Organism: Caenorhabditis elegans
Source: Gene Ontology annotations
Aspect: molecular function
Evidence codes: IBA biological aspect of ancestor; IDA direct assay; IEA electronic annotation

Genes annotated directly (1):
- efk-1: enables, IDA PMID:9144159; IEA; IBA

GO term: elongation factor-2 kinase activity
Catalysis of the reaction: ATP + [elongation factor 2] = ADP + [elongation factor 2] phosphate.
Identifier: GO:0004686
Synonyms: eEF-2 kinase activity
Parent terms: is a calcium/calmodulin-dependent protein kinase activity
